Organism: Homo sapiens
Source: miEAA, miRTarBase mature

microRNAs (33):
hsa-miR-4665-5p, hsa-miR-6780b-5p, hsa-miR-4271, hsa-miR-5196-5p, hsa-miR-128-3p, hsa-miR-7111-5p, hsa-miR-3202, hsa-miR-1275, hsa-miR-4536-5p, hsa-miR-145-5p, hsa-miR-4747-5p, hsa-miR-711, hsa-miR-744-5p, hsa-miR-216a-3p, hsa-miR-222-3p, hsa-miR-4525, hsa-miR-625-5p, hsa-miR-4731-5p, hsa-miR-5787, hsa-miR-3652, hsa-miR-542-3p, hsa-miR-4505, hsa-miR-6870-5p, hsa-miR-5698, hsa-miR-6757-5p,
hsa-miR-4723-5p, hsa-miR-6842-3p, hsa-miR-889-5p, hsa-miR-4430, hsa-miR-3179, hsa-miR-3681-3p, hsa-miR-4725-3p, hsa-miR-5010-5p

microRNA set: ILK
